Disease: hypermethioninemia due to adenosine kinase deficiency
Species: Mus musculus
Database: Alliance of Genome Resources disease annotations
Description: A hypermethioninemia characterized by autosomal recessive inheritance of developmental delay, early-onset seizures, mild dysmorphic features, and characteristic biochemical anomalies, including persistent hypermethioninemia that has material basis in homozygous mutation in the ADK gene on chromosome 10q22.
Identifier: DOID:0111038
Synonyms: ADENOSINE KINASE DEFICIENCY; ADK hypermethioninemia; ADK-related condition; autosomal recessive mental retardation 8; hypermethioninemia encephalopathy due to adenosine kinase deficiency; hypermethioninemia encephalopathy due to ADK deficiency
Parent terms: is a hypermethioninemia; is a intellectual disability; is a visual epilepsy; is a Developmental Disabilities
Evidence codes: IEA electronic annotation

Associated genes (1):
- Adk (adenosine kinase): implicated via orthology, IEA based on ADK (Hsa)
